Gene list: hsa-miR-101
Species: Homo sapiens
Database: Harmonizome dataset TargetScan Predicted Conserved microRNA Targets
Link: http://www.targetscan.org/cgi-bin/targetscan/vert_70/targetscan.cgi?mirg=hsa-miR-101
Set type: microRNA
Association: target gene-microRNA associations predicted using conserved miRNA seed sequences
Measurement: association by computational motif search

Genes (800):
ZNF654, SGK1, KCNH7, ZDHHC21, CDYL, UBE2D1, ZFP36L2, MTSS2, COL10A1, SULT4A1, NPNT, MOB4, TNPO1, SRGAP1, ZBTB21, ATXN1L, PROK2, CBFA2T2, ANKRD11, RAB39B, FLRT3, ASAP1, SH2B3, HSPE1-MOB4, ZNF746,
TGFA, EYA1, BTBD3, BICRA, RAB3GAP2, RAP2C, ENY2, ABHD17C, LCORL, GSK3B, PRKCE, SELENOI, FZD4, MORN4, CDH5, EZH2, ZNF451, TOGARAM1, HEG1, FGA, PPARGC1B, SEL1L, DIPK2A, SACM1L, NLK,
GRAMD4, INO80D, BEGAIN, TIAM2, REV3L, NEK7, PIKFYVE, NSD1, ATXN1, CHST12, ZCCHC2, TMEM132D, RAB1A, EMP1, CSRP2, PHLDA1, SMARCA5, FOS, UBE2D2, RYR3, ADAMTSL3, STAMBP, TCF4, RBM25, FZD6,
DR1, USP47, IKZF4, ADRB1, PBX3, PURG, SHISA6, MYCN, OTUD3, COTL1, HTRA3, TNKS2, FEM1C, AGFG1, NOVA1, SLC39A10, DUSP1, H2AZ2, ZSWIM6, SLC19A2, TSHZ3, SMARCA1, PDS5B, NEXMIF, ABHD17B,
SIX4, ZNF217, MIGA1, RCN2, SINHCAF, CCDC170, UBE2A, MRTFB, RANBP9, C10orf88, PPFIA1, EMSY, APP, AP3S1, MTCL1, ARAP2, LRRN1, DCAF7, UGGT1, MRGBP, KIF11, NACC2, TMEM65, TRIM9, CAV3,
ASPN, BEAN1, CDK8, FLRT2, ANKRD17, KBTBD8, LCOR, STMN1, PPFIA4, BICD2, MAK, UNC79, TULP4, TDG, GDE1, ARHGEF3, PHACTR2, FAM217B, CTTNBP2, OBI1, SLC30A7, TET2, DCBLD2, PRELID3B, BCL9L,
ZDHHC20, KCNA5, ERBIN, CILK1, PCDH20, ATP8A1, AP1S3, RAP1B, FAT3, ZNF469, ESCO1, NEUROD1, RORA, PITPNB, ZBED4, EMP2, TAL1, MITF, PIEZO1, CTNND2, GNB1, GLCCI1, SYNGAP1, GPR85, KIF5B,
NRCAM, SASH1, LRP2, BCL9, GJA1, AEBP2, PANK3, SLC12A2, TGFBR3, MEX3B, PLEKHG1, SCN2A, MAML3, CDK5R1, GFRA1, MFSD6, MTX3, FRYL, JAK2, ZBTB5, PRKAA1, ETV5, TRPC4, PLXNA2, ZFHX4,
RAB5A, NDFIP1, SOCS2, LRCH2, PNISR, MON2, AJAP1, ZFAND3, GLRA2, RBBP7, KLF3, CEP350, NR1D2, SSH1, CDH11, UHMK1, KAT6B, CERS2, DMXL2, UBAP2L, TNRC6B, DDIT4, PRRC2C, DIP2C, PTBP3,
KDM3B, KAT7, CACNB2, ATP2B2, ZMYM2, BRD3, SMAP1, ZNF618, ELOC, CREBRF, ROBO2, MGAT4A, SLC33A1, SLITRK2, RXRB, STAG2, DDAH1, RAC1, ING3, LHFPL6, LRRFIP2, ZNF532, UBE2D3, SLC1A1, CEP85L,
CERS6, IFFO2, RASD2, SUB1, C1orf52, ZNF207, DIP2B, ATG4D, STAU2, EDEM3, STK38L, TMEM68, CHST11, MNX1, EED, SOX9, HELZ, PIP5K1C, DLG5, PIK3C2B, IKZF2, TMEM201, MCL1, ELL, SEMA3G,
UNKL, PTGS2, ZIC1, PTCH1, CCNJ, UBE2Q1, MARK1, BEND4, RALGPS2, ARID5B, STC1, PACRG, CTCF, IRF2BP2, SPOP, MAOA, PCDH8, RNF38, ARID1A, COL12A1, UBN2, RHOT1, TMEM178B, SMARCD1, TRERF1,
DDX3X, FA2H, CDS2, TGFBR1, ITGA3, KCNA1, SAP30L, ELN, MEX3C, CEBPA, TGOLN2, FBXW11, XPR1, CPEB3, C3orf80, DLGAP3, DYRK1A, ADAMTS17, ZNF770, MMP15, SLC5A3, ACVR2B, ETNK1, MAGI1, MAGI2,
TLK2, DNMT3A, TNRC18, DAG1, SYNCRIP, TCIM, PPTC7, SGMS2, NRK, BLOC1S6, HSPA13, GABBR2, TERF2, MYRIP, ATRX, FAM222A, DDX3Y, XKR6, LRCH1, ERLIN2, NUDT11, UBR7, HNRNPF, DOT1L, MARCHF1,
USP38, TMEM9B, SRPK2, ZBTB41, ELF5, TIA1, NEGR1, CAMTA1, EPN2, NAP1L1, FOXO1, SYT14, RIMBP2, MSX1, PALS1, SH3RF1, CLDN11, KDM6B, IGF2R, NAA25, ANKRD44, SORCS3, SNTB2, ERP44, ATP5MC2,
FGFR3, LRRC4, DACT3, ANXA2, GK5, LMTK2, ATP1B1, TGIF2, PHF3, VANGL1, CCDC68, KIAA1671, TTYH3, FAM78A, TMEM170B, CMIP, MAP3K4, N4BP1, ADAMTS10, FKBP7, PCDH18, ABLIM3, ATAD2B, STAT6, CCDC85A,
SUMO3, MGRN1, MTMR12, GCC2, AXIN2, TSPAN12, CGGBP1, FAXC, DIDO1, NID2, MTOR, MTMR2, TMEM182, TEAD3, SLTM, RBL2, GDF10, JAKMIP3, HDGFL3, NPTX1, TBX18, PNRC1, ALDH1A3, USP6NL, BDP1,
ZC2HC1A, STK25, AFDN, G3BP2, CCNT2, TES, ARHGAP1, MYO1E, POU2F1, XYLT1, RAB15, HYCC2, MEIS2, PTPN9, ZFX, QKI, GSE1, BZW1, KITLG, NOG, REV1, KIF1B, ATP1B2, ANKS1A, ANKRD50,
SALL1, DOCK3, FST, ABTB2, BMPR1B, TRIB1, GCLC, ZC3H12C, FAM222B, TMCC1, FAT4, ANKZF1, PBRM1, DCUN1D3, PRP4K, PKNOX1, MAPK6, PANK1, PPP2R5E, PAFAH1B1, AFF4, GET4, LSM14B, C8orf44-SGK3, SGK3,
TANC1, SLC25A3, SMARCA4, FAM76B, NYAP2, ZNF518A, ETS1, HAPLN1, DMD, RGL1, DNAAF9, EFNB3, SCAMP1, WSB1, IPO8, MBTPS2, CXCL12, ZNF385B, BCLAF3, DDHD1, KDM6A, UBE2G1, SOCS5, TMF1, UBR3,
SOX11, AFAP1, MAP3K13, ITGB8, DYRK2, BRPF1, FBN2, CRISPLD1, APLP2, AMMECR1, CCDC186, C19orf73, TGIF1, C6orf62, GAB1, MARCHF7, ASPNAT, STARD13, RGMA, SOCS7, ECE1, ANGPTL2, RBBP6, ATP6V1A, RNF139,
TFAP4, CUL3, SLCO3A1, LMO3, STK4, ZC3H11A, SIK2, AGPAT3, PAPOLG, PIM1, STARD8, IQSEC1, CBX4, UHRF1, ID4, ZFHX3, OGT, SYPL1, IPO5, CNTN3, UCK2, KLF12, SURF4, TTN, FBXW7,
MED14, THRB, SWAP70, NACC1, STIM2, KATNIP, NANOS1, FN1, ARFGEF3, ZEB1, MARCHF3, PPP1R16B, PPARA, YLPM1, DNAJC6, TRAPPC8, ZC3H6, CSRNP2, SELENOT, GNG12, VEZT, RSPO2, EXOC5, JDP2, IGFBP5,
TIGAR, SSX2IP, GALNT7, NOL4L, POGZ, CUL4B, ZBTB34, RAPGEF5, LRATD2, PLPPR5, FOXP1, ZBTB18, MCF2L, SLC4A4, XRRA1, CADM1, MEPCE, PROSER1, MAPK1, RBM47, APPBP2, DGCR2, EPHA5, RAB11FIP4, ERBB4,
HNRNPA3, KBTBD2, TSPAN3, TP53INP1, BAZ2A, EPB41L1, PPP2R2A, CAMK2G, PDE4D, CPEB1, CBLL1, SNN, BBC3, TOP1, KIAA1217, SMIM21, ETV1, PLAT, EFNA5, ATP2C1, ANKRD52, PDE4A, RIC1, ABCA1, BCL2L11,
EIF4G2, CTBP2, UNC45A, TSPAN5, TENT5A, GSR, TENM3, JUNB, THBS1, FOXP4, ADCY5, CDC42EP3, FMR1, FBN1, TMEM196, TAB3, RNF125, STRN3, CDK18, GID4, GRSF1, PALM2AKAP2, ADGRL2, PURB, PCDH10,
MEF2A, PUM2, YES1, LIFR, APPL1, KLF8, PHF20L1, PAG1, PRDM16, MEGF9, MBNL1, TENM1, ZC3H12A, BAZ2B, CPEB2, RUNX1, TBC1D14, PIK3C2A, ARID4B, RALGPS1, DUSP5, ZNF148, ADCY6, RALBP1, CCNG2,
NR4A3, BACH2, NDRG4, PDE10A, ZNF24, EGR3, SPRY3, EFNB2, ACVR1C, DENND5B, EDC3, EIF5, TM9SF3, DSTYK, ENAH, BLOC1S5, MAFK, BRSK2, FOXF1, SESTD1, ZMAT3, ZEB2, KPNA3, NUFIP2, ASIC1,
POU3F1, ASH1L, RAP2B, ZNF507, HNRNPU, KLF6, HAPSTR1, PCDH7, FLI1, NFIB, FRS2, USF3, EBF1, SOX6, NR2F2, RASGRF1, WNK3, MXD1, MET, SPRED1, ITPRIPL2, ADAM19, METTL8, POLH, POMGNT1,
SYT11, DLC1, KCNN3, PAX8, AKT3, ANK3, SLC23A2, RNF44, SGPL1, ADAM12, PGRMC2, SPATA2, WWTR1, LDLRAD4, STRN, CUL5, KDM5A, PRR3, TSHZ2, TP53INP2, KCTD12, ONECUT2, SRF, USP9X, BBX,
TIMP3, GRM1, RREB1, BACH1, RAB14, GALNT1, ANTXR2, ACSL4, SHANK2, ARHGAP26, OTUD4, ELL2, ZNF704, KCMF1, TMED5, STXBP5L, TET3, GNAI3, TENT4B, CREBZF, BCL11B, ARID2, CNOT6L, HIPK2, ZBTB38,
CXADR, CUX1, MSI1, ELFN2, DRP2, GABRB2, KPNA1, LARP4B, USP46, YAF2, TANC2, ANKRD28, CREB1, ANKRD12, LARP1, CAMK2D, MEF2D, COL19A1, SORL1, LRATD1, SOBP, MLEC, SH3PXD2A, PLXNA1, RAPH1
